# nucleus localization (GO:0051647)

Organism: Caenorhabditis elegans
Source: WormEnrichr library Coexpression Predicted GO Biological Process 2018
Set type: genes predicted for the term from their co-expression with genes already linked to it

Genes (189):
aex-3, afd-1, ain-1, ain-2, ajm-1, alg-1, apb-1, apl-1, atg-2, bet-1, bicd-1, C17H11.6, cam-1, cbp-1, cdc-14, cdc-25.2, cdh-3, cdh-4, ced-11, ced-5, ceh-20, ceh-32, ceh-44, ceh-48, cfz-2,
chd-3, che-3, cht-1, cit-1.2, cls-3, cnt-2, coh-1, crb-1, csk-1, cst-1, cwn-2, daf-1, daf-19, daf-3, dao-5, dcp-66, dct-1, dep-1, dgn-1, dlg-1, dpy-22, dpy-26, dpy-27, dsh-1, dys-1,
ebax-1, efn-4, egl-27, egl-30, elks-1, elt-6, emb-30, epc-1, epg-7, eya-1, F14B4.1, fmi-1, frm-1, gei-4, gex-2, gldi-4, grdn-1, ham-2, hbl-1, hecd-1, hlb-1, hmg-1.1, hmg-1.2, hmp-1, hmr-1,
ina-1, jac-1, jmjd-3.1, kal-1, kin-32, klc-2, klp-20, ksr-1, lam-1, lam-2, ldb-1, let-19, let-418, let-526, let-60, let-711, lgl-1, lhpp-1, lin-10, lin-13, lin-17, lin-59, lit-1, lrch-1, lrk-1,
lrp-2, lsy-12, madd-2, magi-1, mel-11, mig-10, mig-13, mig-15, mrck-1, myrf-2, ncl-1, nhr-25, nhr-49, nipi-3, nsy-1, nurf-1, oga-1, ogt-1, pac-1, pbrm-1, pha-4, pix-1, pkn-1, plx-2, pmk-2,
pmk-3, pptr-1, pqn-80, pros-1, ptp-3, ptrn-1, puf-9, rbc-1, rbr-2, rgl-1, rho-1, rin-1, rpm-1, rrf-2, sax-3, sax-7, scc-3, sdc-3, sdn-1, sdpn-1, sea-2, sek-1, set-16, sma-1, sma-9,
smp-1, snx-27, sor-1, sox-2, spat-3, spc-1, spdl-1, spk-1, sqst-1, ssl-1, sup-12, sup-26, sup-37, syd-2, syg-2, sys-1, syx-3, tag-196, tam-1, ten-1, tir-1, toca-1, tol-1, unc-16, unc-33,
unc-44, unc-5, unc-62, unc-68, unc-70, unc-73, vab-1, vab-10, vab-3, vav-1, wnk-1, wts-1, zag-1, zfp-1
